Organism: Homo sapiens
Source: Harmonizome dataset Pathway Commons Protein-Protein Interactions
Set type: interacting protein
Association: protein-protein associations from low-throughput or high-throughput protein-protein interaction data
Measurement: association by data aggregation

Genes (798):
ABI1, ABR, ABRAXAS1, ABRAXAS2, ACAP2, ACOT11, ACSF2, ACTN4, ADAM10, ADRM1, AGK, AHNAK, AIDA, AKT1S1, ALB, ANAPC7, ANKFY1, ANKRD11, ANXA1, ANXA11, ANXA2, ANXA3, ANXA4, ANXA5, ANXA6,
ANXA7, ANXA9, AP1G1, AP1M2, AP1S1, AP2A1, AP2A2, AP2B1, AP2M1, AP3B1, AP3D1, AP3M1, AP3S1, APBA1, APPL2, ARAF, ARAP1, ARAP3, ARCN1, ARF1, ARF4, ARF6, ARFGEF1, ARFGEF2, ARFRP1,
ARHGAP1, ARHGAP17, ARHGAP18, ARHGAP35, ARHGAP8, ARHGEF1, ARHGEF10L, ARHGEF2, ARHGEF26, ARHGEF7, ARIH1, ARL1, ARL15, ARL2, ARL5A, ARL6IP1, ARL8A, ARL8B, ASAH1, ASPSCR1, ATG3, ATG5, ATG7, ATM, ATP2B4,
ATP6V0C, ATP6V0D1, ATP6V1A, ATP6V1B2, ATP6V1C1, ATP6V1C2, ATP6V1D, ATP6V1E1, ATP6V1G1, ATP6V1H, ATR, BABAM1, BABAM2, BAG5, BAIAP2, BARD1, BAZ1A, BAZ1B, BCAP29, BCAP31, BCCIP, BET1, BIN1, BLOC1S1, BLOC1S2,
BLOC1S4, BLOC1S5, BLOC1S6, BNIP1, BNIP3L, BRCC3, CAB39, CACNA1B, CACYBP, CADM1, CADPS2, CALM1, CALR, CANX, CAPZA1, CAPZB, CASKIN1, CCDC50, CCNA2, CCND1, CDC23, CDC42, CDC42BPB, CDC42BPG, CDC42SE2,
CDC5L, CDIPT, CDK1, CDK11A, CDK4, CDK5, CDK9, CENPV, CFL1, CHD3, CHD4, CHEK1, CHMP1A, CHMP1B, CHMP2A, CHMP5, CHMP6, CHP1, CIB1, CISD2, CKAP5, CLASP2, CLCN7, CLN5, CLPB,
CLTA, CLTC, CNN2, CNPY3, CNTNAP2, CNTNAP4, COG3, COG4, COG5, COMMD3, COPB1, COPB2, COPE, COPG1, COPS2, COPZ1, CPLX1, CPNE1, CPNE3, CSNK1A1, CSNK1D, CSNK2A2, CTNNB1, CTNND1, CTSA,
CUX1, CYLD, DCTN2, DCTN3, DGKK, DGKQ, DIAPH1, DIDO1, DLG1, DLG4, DMD, DNM1L, DNM2, DNMBP, DOCK1, DOCK5, DOCK6, DOP1B, DPY30, DST, DTNBP1, DUSP3, DYNC1H1, DYNC1I2, DYNC1LI1,
DYNC1LI2, DYNLL1, DYNLRB1, ECSIT, EGFR, EHD1, EHD4, EIF2B1, EIF2B2, EIF2B3, EIF2B4, EIF2B5, EIF2D, ELAVL1, ELL2, ELMO3, EP300, EPB41, EPB41L2, EPB41L5, EPHA2, EPHB2, EPS8, EPS8L2, EPS8L3,
ERBB3, ERBIN, ERGIC1, ERGIC2, ERGIC3, ERLIN1, ERLIN2, ERP44, EXOC1, EXOC2, EXOC3, EXOC4, EXOC5, EXOC6, EXOC7, EXOC8, EXPH5, F11R, F7, FCHSD2, FERMT1, FGD3, FGD4, FIG4, FLII,
FLNB, FLOT1, FNBP1L, FRMPD3, GAA, GADD45GIP1, GALC, GAPVD1, GBA1, GBF1, GCNT3, GDI2, GIGYF2, GLS2, GLYR1, GM2A, GNA11, GNAI1, GNAI2, GNAI3, GNAL, GNAQ, GNAS, GNB1, GOLGA7,
GOLIM4, GOLPH3, GOLPH3L, GOLT1B, GOPC, GOSR1, GOSR2, GPRC5A, GRB2, GRIK2, GRIN2A, GRIPAP1, GRTP1, GSK3B, GTPBP1, GUCY1A2, GUCY1B1, HAUS1, HAUS3, HAX1, HCFC1, HGS, HIP1, HIP1R, HLA-B,
HLA-C, HOOK1, HOOK2, HSPA1B, HTT, ID1, IL15RA, IL18, ILK, ILKAP, IPCEF1, IQGAP1, IQGAP2, IQGAP3, IRF9, IST1, ITPK1, ITPR1, ITPR2, ITPR3, JAK1, KCNA4, KCNJ12, KCNJ2, KCNJ4,
KHDRBS1, KIF11, KIF1A, KIF20B, KIF2A, KIF4A, KIF5B, KIFC1, KLC1, KLC2, KLC4, KNTC1, LAMP1, LAMP2, LAMTOR3, LANCL1, LEMD3, LGMN, LGR5, LIN7A, LIN7B, LIN7C, LMO7, LRBA, LRCH4,
LRP10, LSG1, LYN, MAD2L1, MAP1S, MAP2K2, MAP2K3, MAP2K4, MAPK1, MAPK13, MAPK14, MAPK3, MAPK7, MAPK8, MAPK8IP3, MAPKAPK2, MAPKAPK3, MAPRE1, MARK2, MARS1, MCM2, MLLT6, MOB1B, MON2, MOSPD2,
MPDZ, MPP2, MPP7, MTOR, MVB12A, MVP, MYH9, MYO6, MYO7B, MYOF, NAAA, NAE1, NAGLU, NAPA, NAPG, NCAPG, NCSTN, NEDD1, NEK6, NEK9, NEU1, NF1, NF2, NFAT5, NFATC1,
NFATC2, NFATC3, NFATC4, NIBAN2, NKIRAS2, NOP53, NPHS1, NRAS, NRBP1, NRDC, NRF1, NRXN1, NSF, NSMCE3, NUDC, NUP50, OSBP, OSBPL10, OSBPL11, OSBPL3, OSBPL8, OXSR1, P2RX7, PACSIN2, PALS1,
PALS2, PATJ, PCBP2, PCM1, PCTP, PCYOX1, PDCD4, PDCD6, PDCD6IP, PDS5A, PDS5B, PDZD8, PFAS, PFDN4, PFDN6, PGAM5, PHAF1, PHB1, PHB2, PHLDA2, PHLDA3, PICK1, PIK3C2B, PIK3R1, PIK3R4,
PIN1, PIP4K2B, PITPNA, PITPNB, PITPNM1, PKN2, PLA2G4A, PLA2G4B, PLEC, PLEK2, PLEKHA1, PLEKHA2, PLEKHA5, PLEKHA7, PLEKHF2, PLEKHG3, PLEKHH1, PLIN3, PLK2, PLS1, PMF1, PPM1A, PPM1B, PPP1CA, PPP1CB,
PPP1R7, PPP1R9B, PPP2CA, PPP2R1B, PPP2R2A, PPP4R3A, PPP5C, PPT1, PRAF2, PRKAA1, PRKAB1, PRKAG1, PRKAR2A, PRKCD, PRKD2, PRKDC, PRKN, PSAP, PSEN1, PTGS2, PTK2, PTK2B, PTP4A1, PTPN1, PTPN6,
PTPN9, PXDC1, RAB10, RAB11B, RAB13, RAB14, RAB17, RAB18, RAB19, RAB1A, RAB1B, RAB20, RAB21, RAB23, RAB25, RAB2A, RAB33B, RAB35, RAB3A, RAB3GAP1, RAB3GAP2, RAB43, RAB5A, RAB5B, RAB5C,
RAB6A, RAB7A, RAB8A, RAB9A, RABAC1, RABEP1, RABL2A, RABL3, RABL6, RAC1, RACGAP1, RACK1, RALA, RALB, RAN, RANBP1, RANBP17, RANGAP1, RAP1A, RAP1GDS1, RAP2B, RAPGEF4, RASL11A, RB1, RBX1,
REPS1, RFC4, RHEB, RHOA, RHOF, RHOG, RHOT1, RHOT2, RIC8A, RIF1, RIMS1, RIN1, RINT1, RMND1, ROCK1, RPH3A, RPS6KA1, RPS6KA3, RPS6KA4, RPS6KA5, RRAS, RRAS2, RSF1, RSU1, RTN3,
RUFY1, SACM1L, SAR1A, SCAMP1, SCAMP2, SCAMP3, SCAMP4, SCARB2, SCFD1, SCFD2, SCP2, SCRIB, SCYL1, SDC1, SDC2, SDC3, SDC4, SDF4, SEC22B, SEC23A, SEC31A, SEC61A1, SEC61B, SEC61G, SEL1L,
SELENBP1, SEPTIN10, SEPTIN11, SEPTIN14, SEPTIN2, SEPTIN7, SEPTIN8, SEPTIN9, SFT2D2, SFT2D3, SGK3, SH2D3A, SH3BP1, SH3GL2, SH3GLB1, SH3GLB2, SHB, SHD, SIGMAR1, SKP1, SLC20A1, SLC25A33, SLC30A9, SMAD2, SMAD4,
SMC1A, SMC2, SMC3, SMC4, SNAP23, SNAP29, SNAPIN, SNF8, SNPH, SNTB2, SNX1, SNX12, SNX13, SNX14, SNX15, SNX17, SNX2, SNX27, SNX3, SNX4, SNX5, SNX6, SNX7, SNX8, SNX9,
SPATA2, SPC25, SPECC1L, SPTBN1, SRPK2, SSNA1, SSU72, STAG1, STAM, STAMBPL1, STARD10, STARD5, STARD7, STAT1, STAT3, STAT5A, STAT5B, STAT6, STEAP3, STK38, STK39, STOML2, STX12, STX16, STX17,
STX18, STX3, STX4, STX5, STX7, STXBP2, STXBP3, SWAP70, SYK, SYNE2, SYNJ2BP, TAGLN2, TANC1, TAOK1, TAOK3, TAP1, TAP2, TBC1D1, TBC1D10B, TBC1D15, TBC1D17, TBC1D4, TBC1D9B, TBR1, TEC,
TELO2, TFRC, TGFBRAP1, THNSL1, TIAM1, TJP1, TJP2, TLN1, TLN2, TM9SF1, TMED1, TMED10, TNFAIP8, TNK1, TOM1, TP53BP2, TPX2, TRAPPC3, TRAPPC4, TRAPPC5, TRIM22, TRIM24, TRIM28, TRRAP, TSC1,
TSG101, TSPYL2, TTC19, TTI1, TUBGCP2, TXLNA, TXLNG, UBA3, UBC, UCHL3, UHRF1, UIMC1, ULK3, UNC93B1, URGCP, USE1, USH1C, USO1, USP8, USP9X, UTRN, VAC14, VAMP3, VAMP7, VAMP8,
VAPA, VAPB, VASP, VAV2, VIPAS39, VPS11, VPS16, VPS18, VPS25, VPS26A, VPS28, VPS29, VPS33A, VPS33B, VPS35, VPS36, VPS37B, VPS39, VPS45, VPS4A, VPS4B, VPS51, VPS52, VRK1, VTA1,
VTI1A, WASF2, WASH2P, WASHC2A, WASHC4, WASHC5, WASL, WDFY1, WDFY3, WDR48, WHRN, WLS, WNT7B, XPO4, XPO7, XPOT, YIF1A, YKT6, ZFPL1, ZFYVE1, ZW10, ZWILCH, ZWINT

Gene set: CASK
calcium/calmodulin-dependent serine protein kinase (MAGUK family). This gene encodes a calcium/calmodulin-dependent serine protein kinase. The encoded protein is a MAGUK (membrane-associated guanylate kinase) protein family member. These proteins are scaffold proteins and the encoded protein is located at synapses in the brain. Mutations in this gene are associated with FG syndrome 4, mental retardation and microcephaly with pontine and cerebellar hypoplasia, and a form of X-linked mental retardation. Multiple transcript variants encoding different isoforms have been found for this gene.[provided by RefSeq, Mar 2010] (NCBI Entrez Gene Database, 8573)
Link: http://www.ncbi.nlm.nih.gov/gene/8573
